Organism: Homo sapiens
Source: Harmonizome dataset GO Molecular Function Annotations 2023
Set type: molecular function
Association: gene-molecular function associations from curated gene annotations
Measurement: association by literature curation

Genes (9):
SLC1A1 SLC1A4 SLC1A5 SLC1A6 SLC25A12 SLC25A13 SLC25A18 SLC25A22 UCP2

Gene list: L-aspartate transmembrane transporter activity
Catalysis of the transfer of L-aspartate from one side of a membrane to the other. L-aspartate is the anion derived from aspartic acid. (Gene Ontology, GO_0015183)
Link: http://amigo.geneontology.org/amigo/term/GO:0015183
